GO term: gentisate 1,2-dioxygenase activity
Species: Pseudomonas aeruginosa PAO1
Database: Gene Ontology annotations
Description: Catalysis of the reaction: 2,5-dihydroxybenzoate + O2 = 3-maleylpyruvate + H+.
Identifier: GO:0047922
Parent terms: is a oxidoreductase activity, acting on single donors with incorporation of molecular oxygen, incorporation of two atoms of oxygen
Aspect: molecular function
Evidence codes: IEA electronic annotation

Genes annotated directly (1):
- gtdA (gentisate 1,2-dioxygenase): enables, IEA
